Organism: Homo sapiens
Source: ChEA3 tissue library, osteoblast
Content: genes co-expressed with the factor in samples of this tissue

Co-expressed genes (300):
DHX15, NOP2, EIF3J, STRAP, DPH2, ABCE1, HSPD1, ETF1, PSMD11, RP11-80H18.3, PSMD1, DYNC1LI1, CCT6A, API5, CIAPIN1, TTLL4, DDX21, MAPRE1, ZNF416, EIF1, XPO5, NOC3L, CHUK, PPP1R8, UTP15,
AAR2, GTPBP4, C22orf42, UTP14A, BAK1, MORF4L1, PALD1, HSPH1, MTERF3, AAGAB, EIF2S1, PPP2CA, ABHD3, ZNF473, COA7, HNRNPAB, SRRD, FAM217B, DDX52, PGM2, SMARCD1, PNO1, ZC3HC1, SLC27A4, PACC1,
PSME3, ENTR1, MTNAP1, DHX36, DNAJA1, ANXA7, SLC25A17, NIPAL1, NKRF, ABCF2, LTV1, AFG3L2, SLC25A13, CCT2, PITPNA, CCNJ, MTF2, HDAC2, TFB2M, CCT5, CCT8, ZNF410, INTS7, DCAF12, YTHDF2,
DDX18, TCP1, PITPNB, HSP90AB1, OSBPL11, WDR12, ATF3, VCP, TMSB4X, MTFR1, BYSL, PAPOLA, ZNF77, GNL3, TWNK, MRFAP1, UBQLN4, ZNF202, CCZ1, RPL7L1, CCT3, USP14, KARS1, ATP5F1B, AHSA1,
AIFM1, HSPA8, STK26, HNRNPK, EI24, TSPAN17, PPP2CB, ISG20L2, HMGN4, QTRT2, WDR77, ABCF1, ENOPH1, HARS1, COIL, KPNA1, NSUN2, RSAD1, NUP160, INPP1, PGD, SRPK1, PPP2R2A, ILRUN, TRIM26,
ZW10, TYW2, CDC23, RRP12, IQCB1, SNX11, RPAP3, AP4B1, UTP4, FTSJ3, PLCB2, TACC2, SLC25A38, ZCCHC18, AP1M2, URB2, ARIH2, LRRC20, CHORDC1, NCAN, LSG1, VPS26A, APEX1, RCL1, DHX9,
STRADA, SLC5A6, SIRAL1, ATG4D, CALM2, EIF2B5, USP39, C8orf33, RP11-501C14.7, UBE2K, LY6G5C, PSMB5, ADAT2, RXYLT1, ACTR1A, SYNCRIP, HSP90AA1, SMARCC1, RRN3, ZNF670, CS, TMEM41A, HSPA4, YRDC, GFM1,
PHF21B, ATIC, VPS37B, DUS2, JOSD1, MYL12A, E2F3, NUFIP1, DDX1, NUCLEOLIN, SDAD1, MECR, LRTM3, DYNC1I2, MIS12, MFN2, RNF19B, NOL11, TBCE, GYG1, TEX15, MPV17L2, EXO5, SLC18A2, FARSB,
ALKBH1, RRP1B, UBIAD1, NIP7, GNA12, MCMBP, TMX2, TTF2, ZNF689, FASTKD4, NETO2, GPR84, FXN, DBNDD1, PRDX1, TEAD4, FAXC, TOMM40L, PLRG1, CHTF8, PPP3R1, SINHCAF, LIF, STMN3, NRDC,
PPTC7, FCF1P2, RP11-366M4.11, METTL3, ZNF649, SAE1, RTCB, KCNK5, NUP188, FH, ATL2, ZNF207, HNRNPR, MRPS10, PUS7, AIRIM, GPATCH3, IFT52, AMD1, KANSL2, NDUFAF5, EIF6, POLR1B, ZSCAN9, FOXRED1,
FAM161A, TAF11, NHSL3, HBEGF, AC006449.1, AC006449.2, EIF4G2, GADD45G, TMCC3, EIF2B3, DKC1, NIPA2, NAA15, KIF21B, C9orf72, PRPF3, SPCS2, PIGW, ZNF853, TENM1, GNL2, DAP3, TATDN2, SMG5, BNC1,
ICOSLG, GRM2, ANAPC7, PLEKHB2, PIK3R6, DDX3X, CCT7, ADAM30, MTREX, FASTKD3, STIP1, CLYBL, PSMC1, MED12L, NOLC1, DDX10, DDX20, ZCCHC4, POLDIP2, NAF1, BLMH, TRIP4, FASTKD5, PSMD7, DNAJA4

Transcription factor: E2F6 (E2F transcription factor 6)
